Set: ZNF626 human tf ARCHS4 coexpression
Species: Homo sapiens
Database: Enrichr library ARCHS4 TFs Coexp
Set type: genes whose expression correlates most with the named gene across public RNA-seq samples
Resource: http://amp.pharm.mssm.edu/archs4

Genes (299):
ABCA9 ABRAXAS1 AC008565.1 AC011155.1 AC012454.4 AC016712.1 AC083899.1 AC110926.4 AC111200.2 AC156455.2 ACOXL ACTG1P9 ADGRD2 AGBL4 AL049794.1 AL354828.2 AL365202.1 ALG11 AMD1P4 AMN1 ANAPC13 AP006285.1 AP006285.2 AP4S1 ARL17B
ASB18 ASB3 ATP1A4 BAZ2B BNIP3P28 C12orf76 C17orf75 C1orf167 C2orf81 C2orf92 C4orf36 C6orf163 CA5A CA5B CCDC122 CCNB3P1 CD200 CDKL5 CEACAM22P CFAP69 CFAP92 CFAP97D1 CRPPA CRX CTB-134H23.3
CTC-281F24.3 CTD-2245F17.3 CTD-2521M24.4 CTD-2542C24.2 CTD-2554C21.2 CYP46A1 DAAM1 DDX25 DISP2 DOCK8-AS1 DPH6 DRC8 DYNAP DZANK1 EFCAB3 F2RL3 FAAP24 FAM153CP FAM221A FBXO48 FOXL2NB FRMPD3 GALR1 GLB1L3 GPR82
GRIK2 GSG1 GSTT4 GTF2A2 GTF2H5 GTF2IP7 GTF2IRD2 GYG2P1 HAP1 HAUS1P3 HCAR1 HIGD1C HYPK IFT22 IFT81 INSL6 INTU IRAK1BP1 IZUMO2 KB-1980E6.2 KCNA7 KCNG4 KCNV1 KIF6 KIR3DX1
KLHL7 LCTL LDHAL6CP LHFPL5 LINC00674 LINC02210 LINC03042 LRRC49 LRRC74B LRRTM4 LYPD5 LYRM4 MAS1 MBD5 MCF2L2 MDM4 MDS2 MGAT4C MKRN9P MOGAT3 MORN3 MPLKIP MRLN MRPL42 MRPS17P1
MTND4P30 MYCBPAP N4BP2L2 NANOG NDUFA5 NOVA1 NPAP1 NPFFR1 NUGGC OLA1P2 OLA1P3 OPRM1 OR7D2 ORC4 OTUD6A P2RX5-TAX1BP3 PAAF1 PCBD2 PCDHA10 PCDHA4 PCDHA9 PCDHB1 PCDHGA8 PDCD6IPP2 PDE4C
PGBD4 PKD1L2 PLEKHA1 POU5F2 PPIL4 PPIP5K2 PPP5D1P PRR19 PTGR2 RANBP17 RGPD5 RO60 RP1-34L19.1 RP1-76C18.1 RP11-1016B18.1 RP11-111M22.2 RP11-153M7.3 RP11-15G8.1 RP11-169L17.3 RP11-177B4.1 RP11-217O12.1 RP11-229P13.2 RP11-231P20.2 RP11-266L9.1 RP11-286N22.8
RP11-2I17.1 RP11-307A17.2 RP11-365F18.3 RP11-44F14.1 RP11-460G11.2 RP11-484L7.2 RP11-515E23.1 RP11-52B19.10 RP11-551L14.4 RP11-570L14.1 RP11-586D19.1 RP11-646I6.3 RP11-722G7.1 RP11-749H20.3 RP11-74M13.4 RP3-449O17.1 RP4-635E18.9 RP5-1000K24.2 RP5-1198O20.5 RPL5P11 RSPRY1 RUFY2 RUNX1T1 SANBR SCAI
SCRG1 SERF1A SLC14A2 SLC30A2 SLC9A4 SLIRP-OT1 SPATA6L SPC25 SRP14 SRP19 STRC SUZ12P1 TCF23 THAP6 TIA1 TLCD2 TM2D3 TMC2 TMC7 TMEM105 TMEM116 TMEM170A TMEM192 TMEM213 TMEM239
TMEM266 TMEM68 TOGARAM2 TPTE2P2 TRIM73 TRMT10B TSLIG3C TSPAN10 TUT4 TVP23C UBE2Q2P2 USHBP1 UTY WDR17 WNT9B WSB1 XKR9 XPNPEP3 YWHAQP5 ZBTB25 ZBTB8B ZC3H12B ZDHHC15 ZFP14 ZFP82
ZNF100 ZNF169 ZNF253 ZNF273 ZNF283 ZNF292 ZNF320 ZNF333 ZNF345 ZNF347 ZNF382 ZNF397 ZNF429 ZNF431 ZNF486 ZNF506 ZNF527 ZNF544 ZNF568 ZNF583 ZNF610 ZNF611 ZNF665 ZNF667 ZNF674
ZNF677 ZNF708 ZNF713 ZNF714 ZNF716 ZNF726 ZNF730 ZNF737 ZNF738 ZNF766 ZNF791 ZNF793 ZNF8 ZNF813 ZNF814 ZNF826P ZNF829 ZNF835 ZNF844 ZNF850 ZNF891 ZNF969P ZNF99 ZNHIT3
